Disease: Mycoplasma pneumoniae Infection
Species: Homo sapiens
Database: DisGeNET, all sources
UMLS: C3824874
Class: Disease or Syndrome

Score below 0.1, mostly text-mined (6):
- NLRP3 (NLR family pyrin domain containing 3)
- IL1B (interleukin 1 beta)
- IL2 (interleukin 2)
- IL4 (interleukin 4)
- MTHFR (methylenetetrahydrofolate reductase)
- TNFSF13B (TNF superfamily member 13b)
